Organism: Homo sapiens
Source: Enrichr library BioPlex 2017
Set type: proteins that physically interact with the named protein or belong to its complex
Resource: http://bioplex.hms.harvard.edu/

Genes (11):
- ATXN7L3 (ataxin 7 like 3)
- PCDH20 (protocadherin 20)
- RFC4 (replication factor C subunit 4)
- SGF29 (SAGA complex associated factor 29)
- TADA1 (transcriptional adaptor 1)
- TADA2B (transcriptional adaptor 2B)
- TADA3 (transcriptional adaptor 3)
- TAF5L (TATA-box binding protein associated factor 5 like)
- TAF6L (TATA-box binding protein associated factor 6 like)
- TAF7L (TATA-box binding protein associated factor 7 like)
- TAF8 (TATA-box binding protein associated factor 8)

Gene list: TAF9B
